pyrimidine deoxyribonucleotide binding
Homo sapiens, Gene Ontology annotations

Binding to a pyrimidine deoxyribonucleotide, any compound consisting of a pyrimidine deoxyribonucleoside that is esterified with (ortho)phosphate or an oligophosphate at any hydroxyl group on the deoxyribose moiety.

Identifier: GO:0032556
Parent terms: is a pyrimidine nucleotide binding; is a carbohydrate derivative binding
Aspect: molecular function
Evidence codes: IEA electronic annotation

Genes annotated directly (2):
- DCTPP1 (dCTP pyrophosphatase 1): enables, IEA
- DUT (deoxyuridine triphosphatase): enables, IEA
